Organism: Canis lupus familiaris
Source: Gene Ontology annotations
Aspect: biological process
Evidence codes: IBA biological aspect of ancestor; IEA electronic annotation

Genes annotated directly (3):
- PBX1 (PBX homeobox 1): involved in, IBA
- PBX2 (PBX homeobox 2): involved in, IBA
- PBX3 (PBX homeobox 3): involved in, IBA

Genes annotated directly: involved in, IBA; IEA (4):
GATA3, TEAD2, TEAD3, TEAD4

Genes annotated directly: involved in, IEA (10):
HOXD4, TEAD1, HOXB7, ERCC3, GDNF, PKD2, UTP25, CTNNB1, PDGFRB, HSD17B7

Further genes annotated to more specific terms (128):
- SMO (smoothened, frizzled class receptor)
- FBN1 (fibrillin 1)
- EDN1 (endothelin 1)
- NKX2-6 (NK2 homeobox 6)
- CCDC40 (coiled-coil domain 40 molecular ruler complex subunit)
- A0A8I3NZU7
- KIT (KIT proto-oncogene, receptor tyrosine kinase)
- NIPBL (NIPBL cohesin loading factor)
- FZD5 (frizzled class receptor 5)
- MFAP5 (microfibril associated protein 5)
- OSR1 (odd-skipped related transcription factor 1)
- EYA1 (EYA transcriptional coactivator and phosphatase 1)
- HOXA4 (homeobox A4)
- LHX1 (LIM homeobox 1)
- ASB2 (ankyrin repeat and SOCS box containing 2)
- HEY2 (hes related family bHLH transcription factor with YRPW motif 2)
- TBX2 (T-box transcription factor 2)
- PHACTR4 (phosphatase and actin regulator 4)
- GCM1 (glial cells missing transcription factor 1)
- RARRES2 (retinoic acid receptor responder 2)
- PPP1R35 (protein phosphatase 1 regulatory subunit 35)
- LMO2 (LIM domain only 2)
- NOTCH2 (notch receptor 2)
- WHRN (whirlin)
- E2F7 (E2F transcription factor 7)
- E2F8 (E2F transcription factor 8)
- WNT1 (Wnt family member 1)
- IHH (Indian hedgehog signaling molecule)
- NOTCH1 (notch receptor 1)
- LRIG1 (leucine rich repeats and immunoglobulin like domains 1)
- CLRN2 (clarin 2)
- TWIST1 (twist family bHLH transcription factor 1)
- TBC1D23 (TBC1 domain family member 23)
- SOX17 (SRY-box transcription factor 17)
- USH1C (USH1 protein network component harmonin)
- EN2 (engrailed homeobox 2)
- ALX1 (ALX homeobox 1)
- HOXC11 (homeobox C11)
- MFAP2 (microfibril associated protein 2)
- EDNRA (endothelin receptor type A)
- NECTIN3 (nectin cell adhesion molecule 3)
- SOBP (sine oculis binding protein homolog)
- ID3 (inhibitor of DNA binding 3)
- MTHFD1L (methylenetetrahydrofolate dehydrogenase (NADP+ dependent) 1 like)
- TAF10 (TATA-box binding protein associated factor 10)
- PLK4 (polo like kinase 4)
- NEUROG1 (neurogenin 1)
- TPO (thyroid peroxidase)
- PROX1 (prospero homeobox 1)
- ENG (endoglin)
- CHRD (chordin)
- MYO3B (myosin IIIB)
- TGFB1 (transforming growth factor beta 1)
- PRICKLE1 (prickle planar cell polarity protein 1)
- HOXC5 (homeobox C5)
- TBX4 (T-box transcription factor 4)
- HOXB3 (homeobox B3)
- SALL1 (spalt like transcription factor 1)
- HOXB4 (homeobox B4)
- PKDCC (protein kinase domain containing, cytoplasmic)
- TFEB (transcription factor EB)
- PLS1 (plastin 1)
- CHD7 (chromodomain helicase DNA binding protein 7)
- DNAAF1 (dynein axonemal assembly factor 1)
- LRIG3 (leucine rich repeats and immunoglobulin like domains 3)
- DYNC2I1 (dynein 2 intermediate chain 1)
- TH (tyrosine hydroxylase)
- HIPK2 (homeodomain interacting protein kinase 2)
- CXCL8 (C-X-C motif chemokine ligand 8)
- NPHP3 (nephrocystin 3)
- ATF4 (activating transcription factor 4)
- SIX3 (SIX homeobox 3)
- KITLG (KIT ligand)
- EIF4A3 (eukaryotic translation initiation factor 4A3)
- MESP1 (mesoderm posterior bHLH transcription factor 1)
- GSC (goosecoid homeobox)
- SOX9 (SRY-box transcription factor 9)
- TNF (tumor necrosis factor)
- TBX20 (T-box transcription factor 20)
- DVL2 (dishevelled segment polarity protein 2)
- DSCAML1 (DS cell adhesion molecule like 1)
- COBL (cordon-bleu WH2 repeat protein)
- FOXF1 (forkhead box F1)
- KCNQ1 (potassium voltage-gated channel subfamily Q member 1)
- HOXC4 (homeobox C4)
- EPHB2 (EPH receptor B2)
- ALDH1A3 (aldehyde dehydrogenase 1 family member A3)
- HOXA3 (homeobox A3)
- SIX2 (SIX homeobox 2)
- OTOP1 (otopetrin 1)
- NOG (noggin)
- STRA6 (signaling receptor and transporter of retinol STRA6)
- BMP7 (bone morphogenetic protein 7)
- BLOC1S2 (biogenesis of lysosomal organelles complex 1 subunit 2)
- MYO6 (myosin VI)
- HOXA1 (homeobox A1)
- LOC609612 (folate receptor alpha)
- TIFAB (TIFA inhibitor)
- SOX15 (SRY-box transcription factor 15)
- ZFPM1 (zinc finger protein, FOG family member 1)
- TGFB2 (transforming growth factor beta 2)
- FOXH1 (forkhead box H1)
- FGFR2 (fibroblast growth factor receptor 2)
- SOX11 (SRY-box transcription factor 11)
- TMIE (transmembrane inner ear)
- HOXB9 (homeobox B9)
- DNAAF19 (dynein axonemal assembly factor 19)
- FBN2 (fibrillin 2)
- EN1 (engrailed homeobox 1)
- CRB2 (crumbs cell polarity complex component 2)
- POU3F4 (POU class 3 homeobox 4)
- ACVR1 (activin A receptor type 1)
- HOXA9 (homeobox A9)
- TPRN (taperin)
- PLXNA4 (plexin A4)
- TTC39C (tetratricopeptide repeat domain 39C)
- PDZD7 (PDZ domain containing 7)
- CITED2 (Cbp/p300 interacting transactivator with Glu/Asp rich carboxy-terminal domain 2)
- HOXD3 (homeobox D3)
- RNF112 (ring finger protein 112)
- PDGFB (platelet derived growth factor subunit B)
- DVL1 (dishevelled segment polarity protein 1)
- TGFBR2 (transforming growth factor beta receptor 2)
- PCSK5 (proprotein convertase subtilisin/kexin type 5)
- ID2 (inhibitor of DNA binding 2)
- GATA4 (GATA binding protein 4)
- HOXD9 (homeobox D9)
- PDGFRA (platelet derived growth factor receptor alpha)

GO term: embryonic organ development
Development, taking place during the embryonic phase, of a tissue or tissues that work together to perform a specific function or functions. Development pertains to the process whose specific outcome is the progression of a structure over time, from its formation to the mature structure. Organs are commonly observed as visibly distinct structures, but may also exist as loosely associated clusters of cells that work together to perform a specific function or functions.
Identifier: GO:0048568
Synonyms: embryonic organogenesis
Parent terms: is a animal organ development; part of embryo development
Child terms with annotated genes: embryonic placenta development (10); notochord development (4); embryonic camera-type eye development (11); embryonic heart tube development (28); embryonic hemopoiesis (8); embryonic organ morphogenesis (91); embryonic digestive tract development (14); labyrinthine layer blood vessel development (1); embryonic lung development (1); embryonic liver development (1); embryonic brain development (8)
